Organism: Homo sapiens
Source: ChEA3 tissue library, pancreas
Content: genes co-expressed with the factor in samples of this tissue

Co-expressed genes (300):
CDC42SE2, ZCCHC2, MIER1, BRAP, NLK, MAN1A2, CNOT6L, PCGF5, PPM1A, CDC14A, CNST, TLK1, SENP1, CEP120, DGKG, WDR44, HIPK3, MBNL1, CDYL, USP12, SLAIN2, VAMP7, ANKRD28, VCPIP1, RAP1B,
ANKRD13C, RELL1, RC3H2, SGMS1, SENP6, SHOC2, CDC14B, TBCEL, PPP3R1, AP4E1, FAM13B, NRIP1, AC093642.5, PIK3C3, MORC3, RIOK3, UIMC1, STAG1, KLHDC1, JAK2, SETD3, THEM5, BBOF1, CCNY, MED12L,
NCOA4, YY1AP1, CSNK1G3, ATE1, UBE2Q2, TLK2, H2BC21, H2BC4, LRRC8B, PTP4A2, TMEM170B, RAB8B, ZNF148, FIP1L1, ARMC8, PRKD3, SCAF8, ERBIN, ZNF267, LRRFIP2, BNIP2, SAXO6, KIF2A, ACAP2, ZBTB14,
DNM3, USP25, RIT1, CDYL2, NT5C3A, APLF, JAM3, MPP7, KAT6A, PTPRJ, ANO2, FRMD3, SIN3A, PHC3, WAPL, LGALSL, QTMAN, MOB1A, SPAST, MTPN, GLCE, ZNF510, RGS18, MRPS31P4, PPBP,
H3C10, RAB11A, SH3BGRL2, TTC33, GRAP2, STON2, PRKCQ, RHBDD1, ACVR2A, PTPRA, LUC7L2, GNA13, RP11-632K20.7, MTURN, MAX, ELF1, STRN3, MAP3K7CL, MORC1, USP15, GNAZ, GFI1B, TAOK1, CCDC175, BLTP3B,
BRAF, ACRBP, IPCEF1, SNAP29, MTMR10, SLC9A9, NRGN, PF4, CCL5, TM6SF1, SLFN14, HERPUD2, ZRANB1, ABI1, NEK4, TMPPE, SLC8A3, TBC1D31, PIP4K2A, AGTPBP1, H2BC7, XK, MFAP3L, GASK1A, ARHGEF12,
ASAP1, GGTA1P, MYCT1, DENND1B, ZC3H12C, KLF12, PCMTD1, DAPP1, ACER2, TRPC6, F13A1, MMD, TEC, SCLT1, CEP85L, EPS15, SSX2IP, TMSB4XP1, MTRF1L, DGKE, FBXW7, MCUR1, BIN2, MBD2, STX11,
GP1BA, LRRC37A16P, CLEC1B, FCER1G, TUBB1, TUBA8, DYRK1A, AP000705.8, ZNF75A, BZW1P2, BMS1P7, RAPGEF6, MED13, SPX, OPA1, CTSW, FLI1, CD244, OBI1, RGS6, CAVIN2, SUSD1, AC013264.1, FOXN2, YPEL5,
NPAT, HECA, SH3BGRL, JARID2, RP11-632K20.2, MEF2C, P2RY12, LRBA, H2AC6, AL356053.1, DPP8, XXBAC-BCX360G3.2, XXBAC-BPG554J19.2, COP1, RGS10, STON1-GTF2A1L, LSMEM1, LY6G6F, MPP1, SBSPON, FASLG, GAB3, CDC27, ABCC4, DDX6,
RAB37, RP11-206L10.8, CD40LG, RNF11, DENND4A, RMND5A, ZNF624, SDE2, SETDB2, ADGRE1, ARHGAP10, STK4, PRKCB, DYTN, H2BC9, CCDC7, PRKAR2B, CST7, H2AC8, PDE5A, TMSB4Y, EPC2, EHD3, SSH2, CMTM2,
AKAP19, MAPRE2, SMARCA5, SEMA4D, TBC1D15, CXCR2P1, MTRNR2L2, CD226, BCL2, TRAPPC10, RAB30, MPIG6B, PKHD1L1, KBTBD8, RP11-1180F24.1, USP3, PLEK, SNRK, BTNL10P, NFE2, CRNKL1, TREML1, STAT4, BEND2, MYL4,
ANGPT1, BICRAL, GP9, ELOVL7, DDX11L9, ZFAND4, ITGA2B, PTCRA, RP4-777O23.3, TRGV8, WIPF1, NCOA3, PIK3CG, RAB8A, RHOBTB1, BTK, SAMD3, AP1S2, PARP8, FGFR1OP2, TRPC2, RP11-748H22.1, PAIP2, TRGV7, RNF169

Transcription factor: LIN54 (lin-54 DREAM MuvB core complex component)
